Gene set: TAL1_G1E_mm9_3
Species: Mus musculus (genes given as human orthologs)
Database: Harmonizome dataset ENCODE Transcription Factor Binding Site Profiles
Set type: transcription factor binding site profile
Association: gene-transcription factor binding site profile associations by binding of transcription factor near transcription start site of gene in cell line
Measurement: transcription factor DNA-binding by ChIP-seq

Genes (736):
A3GALT2, ABCB6, ABCC6, ABCG4, ACHE, ACIN1, ACP5, ACSS1, ACTL9, ACYP1, ADAM21, ADD1, ADGRE5, ADGRG1, ADGRG5, ADHFE1, AFF1, AGFG2, AGPAT5, AHCTF1, AIRN, AK8, ALDH18A1, ALDH8A1, ALG6,
ALG9, ALPK3, AMFR, AMPH, ANKFY1, ANKRD13A, ANKRD26, ANKRD36, ANKRD61, AP1M2, AP2A1, APEH, APLP2, APPL2, AQP3, AQP8, ARAP3, AREL1, ARF5, ARHGAP25, ARHGAP4, ARHGEF25, ARHGEF40, ARK2N, ARL6IP1,
ART4, ARTN, ARVCF, ASB6, ASIC4, ATG4B, ATG4D, ATP2B4, ATP6V0A1, ATP6V0E1, B4GALNT1, B4GALT3, B9D2, BABAM2, BAZ1A, BAZ2A, BCAT2, BCCIP, BCL2L13, BLM, BLVRB, BORA, BRD7, BRD9, BSG,
BTAF1, BTBD19, C11orf91, C12orf57, C14orf119, C16orf54, C1orf162, C1orf52, C3AR1, C6orf141, C7, CA1, CABIN1, CALHM2, CALR, CANX, CAPN1, CBFA2T3, CCDC102A, CCDC117, CCDC186, CCDC24, CCNE1, CCR1, CCRL2,
CD200R1L, CD274, CDAN1, CDC42EP4, CDK19, CDK5RAP3, CDT1, CEACAM3, CENPH, CEP55, CEP57, CEP70, CEP97, CHD9, CHRM1, CIAO1, CITED4, CLCA1, CLCA2, CLCN3, CLCN6, CLEC4D, CLEC4E, CLINT1, CLRN3,
CMAS, COG1, COMMD7, COMTD1, COX7A1, CPA3, CPNE7, CPOX, CPSF7, CREG1, CRK, CRLF3, CRYBA4, CS, CSF2RB, CSF2RBP1, CSGALNACT2, CSK, CTBP1, CTSE, CUEDC1, CYB5R3, DAAM1, DAGLB, DAO,
DARS1, DCAF11, DCAF5, DCUN1D3, DDB2, DDIT3, DDX23, DDX28, DDX56, DEDD2, DELE1, DENND1A, DENND2C, DEPDC1B, DGCR2, DHDH, DIDO1, DNAAF10, DNAJA3, DNAJB2, DNAJC16, DNAJC19, DNAJC8, DNM2, DSTN,
DTYMK, DUS2, DYNC2I2, DYNLT4, E2F1, E4F1, EAF1, EAPP, EDA2R, EDEM3, EFHD2, EHF, EIF2AK1, EIF3I, EIF4EBP1, EIF4G1, EIF5B, ELF1, ELF5, EMC10, EMC9, EML3, EP400, EPB41, EPB42,
EPOR, ERLN, ERMAP, ERO1A, ERV3-1, ESPN, EVI5, EXOC7, F2, F2RL2, FADS3, FAM117B, FAM234B, FAM53A, FAM76A, FAM76B, FCF1, FECH, FEN1, FGF2, FLOT1, FLT3LG, FRRS1, FURIN, FXN,
FYN, FYTTD1, GAA, GADD45A, GAL3ST2, GALNT1, GARIN5A, GAS2L1, GATA1, GATC, GCLM, GDF9, GFAP, GFI1B, GGA1, GGCT, GID8, GLO1, GLRX5, GLS, GNAS-AS1, GP1BA, GP5, GP9, GPAM,
GPD1, GPX1, GRAP2, GRK5, GRK6, GRSF1, GSE1, GSK3A, GTF2IRD2, GTPBP2, GUCD1, GYPA, GYPC, H3C6, H4C13, H4C14, H4C4, HADH, HAUS4, HAVCR2, HBE1, HECTD1, HECTD3, HEMGN, HERC1,
HHEX, HIBADH, HIGD1A, HLA-DMA, HMBS, HMGB2, HNRNPH1, HRH4, HSPB9, IBA57, ICAM4, ID1, IER3, IFNGR2, IFRD2, IFT57, IL1B, IL4, IL40, IL9R, IMPDH2, INAFM1, INF2, ING5, INTS6L,
IRAK2, ISCA1, ISG20, ITGA2B, ITGB2, ITGB3, ITGB7, JADE1, JAK2, KAT2A, KAT2B, KAZALD1, KCNN4, KEL, KGD4, KIF23, KLF1, KLF10, KLHL24, KLHL30, KNL1, KRCC1, LAPTM4A, LAPTM5, LBR,
LCT, LGMN, LMBR1, LMO2, LONRF1, LPIN1, LRRC25, LRRC39, LRRC8B, LTB4R, LYL1, LYPD8, LYRM1, MACIR, MAP1LC3B, MAP2K2, MAP3K14, MARCHF6, MBNL1, MC1R, MCPH1, MDC1, MED13L, MED17, MED6,
MEF2D, METAP2, METTL3, METTL6, MFSD2B, MFSD6, MGAT1, MGAT4B, MGST2, MIMS2, MKLN1, MPDU1, MPHOSPH6, MPP2, MRPL15, MRPL52, MRPL9, MS4A2, MSH5, MST1, MTF1, MTFR1, MTHFR, MVB12B, MYC,
MYCBP2, MYLK3, MYO1A, MYO9B, MZT1, NAALADL1, NANP, NATD1, NCBP3, NCLN, NCOA4, NDST2, NDUFS5, NEAT1, NEDD4, NEURL1B, NEURL3, NFE2L2, NFXL1, NHLRC4, NIN, NINJ1, NIPSNAP2, NISCH, NLRP6,
NMNAT2, NOB1, NOC3L, NPL, NPRL3, NRAP, NRGN, NSMAF, NTN3, NUDT19, NUP107, NUP88, NUTF2, NXF1, NXPE2, NXPE4, OAF, OPTC, OR10G7, OR2H2, OR6K2, ORMDL3, OSBPL2, OSBPL7, OTUD6B,
P2RX7, PAK6, PANK4, PAPSS1, PAQR7, PARL, PARP1, PARP16, PCDHGA1, PDCD4, PDGFRL, PDK1, PELO, PF4, PFKFB4, PFN3, PGA5, PGLS, PGM2L1, PGS1, PHETA2, PHF13, PHYHIP, PI16, PIGN,
PIGQ, PIGV, PIK3CB, PITHD1, PKD1L2, PKD1L3, PKD2L2, PKHD1L1, PKLR, PLAGL2, PLEKHA4, PLEKHG3, PMF1, PNKP, PNO1, PNPO, PODXL, POFUT1, POLA2, PPM1A, PPOX, PPP1R13B, PPP1R15A, PPP1R8, PPP2R1B,
PPY, PRDX1, PRDX2, PRDX6, PROKR1, PRR13, PSME3, PTDSS2, PTGER4, PTGIR, PTPA, PTPN7, PTPRVP, PYCR2, R3HDM1, RAB30, RABEP2, RABGAP1L, RABGEF1, RAC2, RAD51B, RASAL1, RBBP7, RBCK1, RBKS,
RBM38, RBM43, RBP2, RCN1, RCSD1, REC8, RELCH, RESF1, REXO2, RGS13, RGS18, RHAG, RHD, RINT1, RIPOR1, RIPPLY1, RMC1, RMDN3, RNASE6, RNASEL, RNF123, RNF128, RNF139, RNF167, RNF181,
RNF186, RNPC3, ROGDI, ROM1, RPAIN, RPP25, RPS26, RPS6KL1, RRS1, RUMY1, RYBP, S100Z, S1PR1, SAMSN1, SAP25, SCARB1, SCD5, SCRT1, SCYL2, SCYL3, SDE2, SDHAF2, SEC14L1, SEC24A, SENP7,
SENP8, SEPTIN8, SFXN3, SGF29, SGSH, SHKBP1, SHLD1, SHMT2, SHQ1, SIK3, SIN3A, SIPA1, SLC13A2, SLC16A10, SLC16A13, SLC22A23, SLC22A4, SLC25A1, SLC25A11, SLC25A51, SLC26A11, SLC30A10, SLC30A2, SLC34A3, SLC35E2A,
SLC39A8, SLC40A1, SLC43A3, SLC46A3, SLC48A1, SLC4A1, SLC6A9, SLC7A5, SLC9A1, SLFN14, SLFN5, SMAP1, SMAP2, SMG9, SMIM13, SMIM3, SMIM5, SNCA, SNHG12, SNORA16A, SNORA44, SNORA61, SNORD19, SNORD57, SNORD99,
SNRPD3, SNX21, SNX9, SORD, SOWAHA, SPATA32, SPI1, SPINK4, SPN, SPON2, SPTA1, SPTB, SPTY2D1, SREBF2, SREK1, SRGAP2, SRSF1, SRSF5, SSX2IP, ST3GAL2, ST3GAL5, STAR, STAT5B, STAU1, STK11,
STOM, STX11, SUSD1, SUSD6, SWT1, SYNE3, TACO1, TAF1C, TANGO2, TBC1D15, TBC1D24, TBL3, TCP11L2, TEC, TEDC2, TESPA1, TEX30, TFG, TFR2, TFRC, TGFB1, THAP11, THAP4, THAP6, TICAM1,
TIGAR, TLCD4, TLCD5, TLK1, TLNRD1, TMEM127, TMEM131L, TMEM14C, TMEM179B, TMEM190, TMEM234, TMEM258, TMEM86B, TMOD1, TMOD3, TMUB1, TMX1, TNFAIP2, TNFRSF14, TNNC1, TOP3B, TPRG1L, TRAF5, TRAPPC9, TREML2,
TRIAP1, TRIM10, TRIM5, TRIM56, TRIP13, TRMT1L, TSPAN32, TSPO2, TSPYL3, TTC39A, TUBB4B, TUT4, TXNDC11, U2AF1, UAP1, UBA7, UBE2F, UBE2L6, UBLCP1, UGCG, UGT1A6, UNC13D, UPK3B, UQCRQ, UROD,
UROS, USP18, UTP6, UTRN, VAMP8, VARS1, VAT1, VPS37B, VWA8, WBP2, WBP4, WDR55, WDSUB1, WHAMM, WNK4, WRN, WWP2, YBX3, YLPM1, YPEL4, ZBTB12, ZBTB17, ZBTB39, ZBTB5, ZBTB7A,
ZC3H4, ZFP1, ZFYVE26, ZFYVE27, ZNF219, ZNF385A, ZNF526, ZNF593, ZNF740, ZRANB3, ZRSR2P1
